Organism: Nakaseomyces glabratus CBS 138
Source: Gene Ontology annotations
Aspect: biological process
Evidence codes: IDA direct assay

Genes annotated directly (1):
- YHI1: acts upstream of or within, IDA PMID:41308648

GO term: positive regulation of filamentous growth
Any process that increases the frequency, rate or extent of the process in which a multicellular organism or a group of unicellular organisms grow in a threadlike, filamentous shape.
Identifier: GO:0090033
Parent terms: is a regulation of filamentous growth; is a positive regulation of growth
Regulates: positively regulates filamentous growth
